# positive regulation of T-helper 1 cell cytokine production

Organism: Macaca mulatta
Source: Gene Ontology annotations
Aspect: biological process
Evidence codes: IEA electronic annotation; ISS sequence or structural similarity

Any process that activates or increases the frequency, rate or extent of T-helper 1 cell cytokine production.

Genes annotated directly (1):
- IL1B (interleukin 1 beta): involved in, IEA; ISS

Genes annotated directly: involved in, IEA (4):
- IL18 (interleukin 18)
- IL18R1 (interleukin 18 receptor 1)
- IL1R1 (interleukin 1 receptor type 1)
- TBX21 (T-box transcription factor 21)

Identifier: GO:2000556
Synonyms: positive regulation of Th1 cell cytokine production
Parent terms: is a positive regulation of T cell cytokine production; is a positive regulation of T-helper 1 type immune response; is a regulation of T-helper 1 cell cytokine production
Regulates: positively regulates T-helper 1 cell cytokine production
